Organism: Homo sapiens
Source: miEAA, miRWalk GO mature

microRNAs (19):
- hsa-miR-342-3p
- hsa-miR-100-5p
- hsa-miR-182-5p
- hsa-miR-197-3p
- hsa-miR-1-3p
- hsa-miR-320a-3p
- hsa-miR-193b-3p
- hsa-miR-215-5p
- hsa-miR-22-3p
- hsa-miR-450a-5p
- hsa-miR-15b-5p
- hsa-let-7b-5p
- hsa-miR-103a-3p
- hsa-miR-192-5p
- hsa-miR-34a-5p
- hsa-miR-16-5p
- hsa-miR-940
- hsa-miR-148b-3p
- hsa-miR-181b-5p

microRNA set: GO0042347 negative regulation of nf kappab import into nucleus
